# SPL2 (AT5G43270)

Organism: Arabidopsis thaliana
Source: AGRIS AtRegNet

Confirmed direct targets, PMID 25533953 (1):
- PHB (Homeobox-leucine zipper family protein / lipid-binding START domain-containing protein)
